# mRNA 5'-UTR binding

Organism: Gallus gallus
Source: Gene Ontology annotations
Aspect: molecular function
Evidence codes: IBA biological aspect of ancestor; IEA electronic annotation

Binding to an mRNA molecule at its 5' untranslated region.

Genes annotated directly (1):
- NCL (nucleolin): enables, IBA

Genes annotated directly: enables, IEA (17):
RSL1D1 RNGTT SHMT1 DHX36 FMR1 IGF2BP3 RPL5 IGF2BP1 RPS3A UTP23 RPS7 LARP1 LARP6 RPS13 MYH10 GNL3 IGF2BP2

Identifier: GO:0048027
Synonyms: mRNA 5' UTR binding
Parent terms: is a mRNA binding
